ZNF624 (zinc finger protein 624)
Homo sapiens, ChEA3 tissue library, adipose

Content: genes co-expressed with the factor in samples of this tissue

Co-expressed genes (300):
TBL1XR1, TMEM106B, ZNF626, RB1CC1, USP45, SCAF11, ZNF354C, PIBF1, ARL5A, ZBTB41, DNAJB14, TOGARAM1, MIS18BP1, KLHL24, SENP6, ATL3, APPBP2, STAM2, ZNF441, PGGT1B, ARB2A, ZNF292, CEP162, ZBTB44, POLK,
RAB3GAP2, PDS5A, ZNF148, BRWD1, MKLN1, ATE1, KLHL28, WASHC4, DZIP3, AKAP11, GCFC2, BTBD8, ANGEL2, MAP3K2, ANKIB1, ARHGAP5, ZNF770, HCFC2, TASOR, EEA1, ZNF235, ARHGAP12, ITCH, UBE3A, TRIM23,
DENND1B, DIS3, RBAK, XRN1, ZNF776, ZNF12, RIF1, ZNF555, PTAR1, SNX14, CUL5, SMAD5, LTN1, ZMYM1, LMBRD2, ZNF680, G2E3, PKN2, GOLGA4, APPL1, ZNF451, ZNF197, TTC3, TBC1D12, SOCS4,
MON2, FBXL4, LIN54, BBX, GCC2, ATRX, VPS13C, PRKD3, ARPP19, UBR3, MAN1A2, KRR1, YES1, ZFYVE16, CEP120, INTS2, EXOC5, DDX6, SLFN12, ZNF780A, SMARCAD1, ZNF501, PIKFYVE, ACAP2, SPATA7,
RAB33B, ATF2, THAP6, SNTB2, CCSER2, NEK1, FANCM, ZBTB33, FHIP2A, FOXN2, ZNF107, KANSL1L, APLF, CHD9, TMED8, MAPK8, SECISBP2L, ETAA1, TMEM65, DMXL1, BNIP2, PUS10, KRIT1, SETX, GTPBP10,
ZNF181, ZZZ3, BLTP1, DPP8, PHF20L1, SLC26A2, SPAST, AKAP10, VPS13A, KIDINS220, FNDC3B, ZDBF2, CILK1, ELK4, KCTD18, TRPM7, FNIP1, STAG1, CDC27, ZNF563, PALS1, ZNF780B, RBMS3, SLC35A5, ZBTB34,
CLASP2, RFC1, ZNF621, HAUS6, ZNF615, MBTD1, MIB1, CLOCK, CHIC1, VIRMA, ATG2B, XPO4, CEP290, ZDHHC21, SAMD8, RELCH, ALG10B, DNAJC24, PLEKHA5, ZNF486, ARMC2, CHM, KIAA1586, ZNF136, ATF7IP,
DCAF17, ANKRD26, SMAD4, LRP6, TRDMT1, ZNF708, RP11-526D8.11, NPAT, PWWP2A, TBC1D23, MTREX, ARHGAP29, ZBTB24, SMC5, STRN, VEZT, SLC25A40, CYP2R1, ATP6V1C1, VCPIP1, FMO5, NUDT13, XIAP, RO60, GXYLT1,
PCMTD1, SPG11, TTC21B, ZBTB1, N4BP2, DCP2, NCKAP1, SREK1IP1, SLC30A4, MINDY2, SLC35A3, FBXO28, OSBPL8, PIK3CA, PUS7L, MYNN, CPNE3, ZHX1, UTP23, LAMA4, RNF170, PIK3C2A, TMEM161B, SKIC3, REST,
PHACTR2, FPGT, ZNF24, CDC73, CLCN3, GPR155, AGPS, SLK, ZKSCAN8, PRDM5, ZBTB11, TEAD1, KATNBL1, OXR1, NSD3, FNDC3A, DCUN1D4, SWT1, N4BP2L2, YAF2, UFL1, MSH3, ANKRD12, PRPF40A, DLG1,
ELF2, TRAF6, ZNF644, PMS1, ZNF616, ZMYM5, KTN1, CEP57, SLC30A9, NAPEPLD, OTUD6B, ZNF41, NAA30, EXOC8, ZBTB10, JMY, SRPK2, SNRNP48, CREBRF, AC007000.10, PPP6R3, DDHD1, ZNRF2, BDP1, ZBTB37,
PRKAR1A, ERGIC2, LRRC58, LDHAL6A, SPICE1, ZNF542P, RNASEL, SCAI, METTL14, PLEKHA8, ZNF280D, ZFR, LRRC40, PPIP5K2, CPD, MLH3, ERCC6L2, ZNF84, AVL9, ZC3H11A, TRIP11, FBXO38, ZNF484, MPHOSPH9, CRYBG3
